GO term: IRES-dependent viral translational initiation
Species: Sus scrofa
Database: Gene Ontology annotations
Description: Process by which viral mRNA translation is initiated, where a domain in the 5' untranslated region (UTR) of the viral mRNA called an internal ribosome entry site (IRES) binds the host 43S preinitiation complex, circumventing regular cap-dependent translation initiation.
Identifier: GO:0075522
Parent terms: is a viral process; part of viral translation
Aspect: biological process
Evidence codes: IEA electronic annotation

Genes annotated directly: involved in, IEA (7):
CSDE1, DENR, EIF3A, EIF3D, EIF3F, PTBP1, SSB
